# positive regulation of organelle assembly (GO:1902117)

Organism: Drosophila melanogaster
Source: FlyEnrichr library GO Biological Process 2018
Set type: genes annotated to a Gene Ontology biological process

Genes (9):
- CG7218 (uncharacterized protein)
- Lam (Lamin)
- DAAM (Dishevelled Associated Activator of Morphogenesis)
- stau (staufen)
- Tm2 (Tropomyosin 2)
- Aduk (Another Drosophila Unc-51-like kinase)
- Synj (Synaptojanin)
- Nedd4 (Nedd4)
- PAN3 (Poly(A) specific ribonuclease subunit PAN3)
